# pre

Organism: Homo sapiens
Source: Harmonizome dataset GeneRIF Biological Term Annotations
Set type: biological term
Association: gene-biological term associations from literature-supported statements describing functions of genes
Measurement: association by literature curation

Genes (65):
- EGFR (epidermal growth factor receptor)
- FEN1 (flap structure-specific endonuclease 1)
- FOXP3 (forkhead box P3)
- COX4I1 (cytochrome c oxidase subunit 4I1)
- IL10 (interleukin 10)
- GCG (glucagon)
- PBX2 (PBX homeobox 2)
- TP53 (tumor protein p53)
- SLPI (secretory leukocyte peptidase inhibitor)
- BCL2 (BCL2 apoptosis regulator)
- PPARGC1A (PPARG coactivator 1 alpha)
- PDGFB (platelet derived growth factor subunit B)
- TNFRSF8 (TNF receptor superfamily member 8)
- ABCB1 (ATP binding cassette subfamily B member 1)
- DLL1 (delta like canonical Notch ligand 1)
- KIAA1191 (KIAA1191)
- IGF1 (insulin like growth factor 1)
- CYP2C19 (cytochrome P450 family 2 subfamily C member 19)
- ADRA2A (adrenoceptor alpha 2A)
- IFNGR2 (interferon gamma receptor 2)
- ABCA1 (ATP binding cassette subfamily A member 1)
- AKR1C3 (aldo-keto reductase family 1 member C3)
- PYY (peptide YY)
- SLC6A4 (solute carrier family 6 member 4)
- FGB (fibrinogen beta chain)
- AGRN (agrin)
- VEGFA (vascular endothelial growth factor A)
- MMP9 (matrix metallopeptidase 9)
- TYMS (thymidylate synthetase)
- NARF (nuclear prelamin A recognition factor)
- APP (amyloid beta precursor protein)
- TIA1 (TIA1 cytotoxic granule associated RNA binding protein)
- EIF3A (eukaryotic translation initiation factor 3 subunit A)
- KLK3 (kallikrein related peptidase 3)
- CXCL12 (C-X-C motif chemokine ligand 12)
- CASP2 (caspase 2)
- CRP (C-reactive protein)
- MEIS1 (Meis homeobox 1)
- BRCA1 (BRCA1 DNA repair associated)
- MICA (MHC class I polypeptide-related sequence A)
- CADM1 (cell adhesion molecule 1)
- ESR1 (estrogen receptor 1)
- MYO6 (myosin VI)
- PGR (progesterone receptor)
- PDGFA (platelet derived growth factor subunit A)
- PLTP (phospholipid transfer protein)
- NRDC (nardilysin convertase)
- IFNG (interferon gamma)
- ESR2 (estrogen receptor 2)
- IL6 (interleukin 6)
- MMP2 (matrix metallopeptidase 2)
- IL2 (interleukin 2)
- CDH1 (cadherin 1)
- KMT2A (lysine methyltransferase 2A)
- HSPA8 (heat shock protein family A (Hsp70) member 8)
- MMP26 (matrix metallopeptidase 26)
- APOM (apolipoprotein M)
- NPSA (novel prostate-specific antigen)
- MTTP (microsomal triglyceride transfer protein)
- VDR (vitamin D receptor)
- ERCC1 (ERCC excision repair 1, endonuclease non-catalytic subunit)
- GSTP1 (glutathione S-transferase pi 1)
- NCAM1 (neural cell adhesion molecule 1)
- ERBB2 (erb-b2 receptor tyrosine kinase 2)
- FABP4 (fatty acid binding protein 4)
